Organism: Homo sapiens
Source: Harmonizome dataset CTD Gene-Chemical Interactions
Set type: chemical
Association: gene-chemical associations by manual literature curation
Measurement: association by literature curation

Genes (9):
AR, CYP17A1, ESR1, ESR2, PPARA, PPARG, RXRA, RXRB, RXRG

Set: di-n-pentyl phthalate
Link: http://ctdbase.org/detail.go?type=chem&acc=C034171
